Gene list: histone H2A phosphorylation (GO:1990164)
Species: Drosophila melanogaster
Database: FlyEnrichr library GO Biological Process GeneRIF
Set type: genes linked to the term through PubMed papers that mention both

Genes (9):
- 192347
- Cdc7 (Cdc7 kinase)
- chif (chiffon)
- CycD (Cyclin D)
- His2Av (Histone H2A variant)
- JIL-1 (JIL-1 kinase)
- lok (loki)
- Myc (Myc)
- Slbp (Stem-loop binding protein)
